# Cinacalcet hydrochloride

Organism: Homo sapiens
Source: DSigDB
Evidence: approved drug, PubChem bioassay activity

Targets (4):
- CASR (calcium sensing receptor)
- CYP19A1 (cytochrome P450 family 19 subfamily A member 1): Potency 13.3332 uM
- PPARD (peroxisome proliferator activated receptor delta): Potency 29.847 uM
- TDP1 (tyrosyl-DNA phosphodiesterase 1): Potency 8.4144 uM; Potency 9.4411 uM
